Organism: Macaca mulatta
Source: Gene Ontology annotations
Aspect: cellular component
Evidence codes: IBA biological aspect of ancestor; IEA electronic annotation

Genes annotated directly (2):
- ITGAV: part of, IEA
- ITGB6: part of, IBA; IEA

GO term: integrin alphav-beta6 complex
An integrin complex that comprises one alphav subunit and one beta6 subunit.
Identifier: GO:0034685
Synonyms: alphav-beta6 integrin complex
Parent terms: is a integrin complex
